Organism: Mus musculus
Source: miEAA, GO Annotations indirect mature

microRNAs (67):
mmu-miR-105, mmu-miR-1191a, mmu-miR-122-5p, mmu-miR-129-5p, mmu-miR-136-5p, mmu-miR-145a-5p, mmu-miR-146a-3p, mmu-miR-146a-5p, mmu-miR-146b-5p, mmu-miR-148a-3p, mmu-miR-148b-3p, mmu-miR-149-5p, mmu-miR-150-5p, mmu-miR-152-3p, mmu-miR-15a-5p, mmu-miR-190a-5p, mmu-miR-1964-5p, mmu-miR-1971, mmu-miR-1981-5p, mmu-miR-19b-3p, mmu-miR-219a-5p, mmu-miR-223-3p, mmu-miR-24-3p, mmu-miR-290a-5p, mmu-miR-291a-3p,
mmu-miR-292a-5p, mmu-miR-294-3p, mmu-miR-295-3p, mmu-miR-297a-5p, mmu-miR-297b-5p, mmu-miR-297c-5p, mmu-miR-302a-3p, mmu-miR-302b-3p, mmu-miR-302d-3p, mmu-miR-3064-5p, mmu-miR-3065-5p, mmu-miR-3085-3p, mmu-miR-3087-3p, mmu-miR-30a-5p, mmu-miR-30b-5p, mmu-miR-30c-5p, mmu-miR-30d-5p, mmu-miR-30e-5p, mmu-miR-3110-5p, mmu-miR-340-5p, mmu-miR-342-3p, mmu-miR-3470b, mmu-miR-384-5p, mmu-miR-3964, mmu-miR-425-5p,
mmu-miR-465a-5p, mmu-miR-465b-5p, mmu-miR-465c-5p, mmu-miR-466d-5p, mmu-miR-466i-5p, mmu-miR-466k, mmu-miR-466l-5p, mmu-miR-5116, mmu-miR-5125, mmu-miR-5127, mmu-miR-541-5p, mmu-miR-542-3p, mmu-miR-758-3p, mmu-miR-760-5p, mmu-miR-7a-5p, mmu-miR-7b-5p, mmu-miR-9-5p

microRNA set: calmodulin-dependent protein kinase activity (GO:0004683)
